diadenosine tetraphosphate catabolic process
Arabidopsis thaliana, Gene Ontology annotations

The chemical reactions and pathways resulting in the breakdown of diadenosine tetraphosphate, a derivative of the nucleoside adenosine with four phosphate groups attached.

Identifier: GO:0015967
Synonyms: diadenosine tetraphosphate breakdown; diadenosine tetraphosphate catabolism; diadenosine tetraphosphate degradation
Parent terms: is a diadenosine polyphosphate catabolic process
Aspect: biological process
Evidence codes: IDA direct assay

Genes annotated directly (1):
- NUDX25 (nudix hydrolase homolog 25): acts upstream of or within, IDA PMID:18345354
